# anaphase-promoting complex

Organism: Caenorhabditis elegans
Source: Gene Ontology annotations
Aspect: cellular component
Evidence codes: IBA biological aspect of ancestor; IEA electronic annotation; IMP mutant phenotype; ISS sequence or structural similarity; NAS non-traceable author statement

A ubiquitin ligase complex that degrades mitotic cyclins and anaphase inhibitory protein, thereby triggering sister chromatid separation and exit from mitosis. Substrate recognition by APC occurs through degradation signals, the most common of which is termed the Dbox degradation motif, originally discovered in cyclin B.

Genes annotated directly (16):
- apc-1 (Anaphase-promoting complex subunit 1): part of, IMP PMID:11134076; NAS PMID:11861581; IEA; IBA; 1 more
- apc-10 (Anaphase-promoting complex subunit 10): part of, NAS PMID:11861581; IEA; IBA
- apc-11 (Anaphase-promoting complex subunit 11): part of, NAS PMID:11861581; IEA; IBA
- apc-2 (Anaphase-promoting complex subunit 2): part of, NAS PMID:11861581; IBA
- cdc-26 (Anaphase-promoting complex subunit CDC26): part of, NAS PMID:11861581
- emb-1 (Anaphase-promoting complex subunit emb-1): part of, NAS PMID:11861581
- emb-27 (Cell division cycle protein 16 homolog): part of, NAS PMID:11861581; IBA
- emb-30 (Abnormal embryogenesis protein 30): part of, NAS PMID:11861581; IEA; IBA
- fzr-1 (Fizzy-related protein homolog): part of, IBA
- fzy-1 (WD repeat-containing protein fzy-1): part of, IBA
- gfi-3 (Protein gfi-3): part of, NAS PMID:11861581; IEA; IBA
- mat-1 (Cell division cycle protein 27 homolog): part of, NAS PMID:11861581; IBA
- mat-3 (Cell division cycle protein 23 homolog): part of, NAS PMID:11861581; IEA; IBA
- sam-4 (BLOC-1-related complex subunit 5): part of, NAS PMID:11861581
- such-1 (Suppressor of spindle checkpoint defect 1): part of, NAS PMID:11861581; IEA; IBA
- Y48G1C.12 (Anaphase-promoting complex subunit 10): part of, IEA; IBA

Identifier: GO:0005680
Synonyms: anaphase promoting complex; cyclosome
Parent terms: is a nuclear ubiquitin ligase complex; is a cullin-RING ubiquitin ligase complex
